Organism: Homo sapiens
Source: Harmonizome dataset GO Biological Process Annotations 2015
Set type: biological process

Genes (12):
- BAD (BCL2 associated agonist of cell death)
- SYK (spleen associated tyrosine kinase)
- PRDM1 (PR/SET domain 1)
- PPP2R3C (protein phosphatase 2 regulatory subunit B''gamma)
- XBP1 (X-box binding protein 1)
- PCID2 (PCI domain containing 2)
- NCKAP1L (NCK associated protein 1 like)
- STAT5B (signal transducer and activator of transcription 5B)
- BTK (Bruton tyrosine kinase)
- STAT5A (signal transducer and activator of transcription 5A)
- ATP11C (ATPase phospholipid transporting 11C (ATP11C blood group))
- CD27 (CD27 molecule)

Gene list: positive regulation of b cell differentiation
Any process that activates or increases the frequency, rate or extent of B cell differentiation. (Gene Ontology, GO_0045579)
Link: http://amigo.geneontology.org/amigo/term/GO:0045579
